Substance abuse problem
Homo sapiens, Enrichr library DisGeNET

Set type: genes associated with a disease
Resource: https://www.disgenet.org

Genes (154):
ABCC4 ABLIM1 ADARB2 AFF3 AGBL4 AKAP7 ANK3 ANO4 APPL2 ASTN1 ATP1B1 BCAR3 BDNF BPIFA2 C19orf18 C20orf181 C5orf63 CADPS2 CCDC91 CD274 CDCP1 CDH13 CERS6 CFTR CHCHD3
CHD1L CHRM2 CHRNA5 CNP CNR1 CNR2 COLEC12 COMT CSMD1 CSMD3 CSRNP3 CSRP3 CTNNA3 CXCL14 CXCR4 CYP2C19 CYP2D6 DDX1 DNAH8 DNASE1L3 DOCK1 DRD2 DRD3 DRD4 DRD5
DSCAM EHHADH EIPR1 EPB41 ESR1 ETV6 FAAH FAM184A FAM184B FARP1 FHIT FHOD3 FKBP15 FRMD4A GABRA2 GABRB3 GBA3 GH1 GRIA4 GRIK2 GRM5 GRM7 GSTP1 HSPA12A HTR1B
HTR2C HYCC1 IL16 INSR KLF12 KRT7 LDLRAD3 LIMCH1 LRMDA MACROD2 MAG MAOB MKNK1 MPC1 MPP7 MSRA MT1E MYO5C MYO6 NME7 NPS NPY NRCAM NRXN3 NTF3
OLIG2 OPRD1 OPRM1 OR51E1 PACS1 PARP9 PARVA PATJ PBX1 PCDH15 PDE10A PDE1C PIWIL1 PLA2R1 PLG PMAIP1 POLR1D POMC PRKCE PRKCH PRL PRPF4 QSOX1 RAD51B RHBDD3
RTL6 SAMD4A SCLY SEMA6D SGSM3 SLC10A2 SLC18A2 SLC22A3 SLC2A13 SLC45A2 SLC6A3 SLC6A4 SLK SPMIP5 SYNE1 TAL1 TENM2 THSD4 TIAM2 TMPRSS7 TTC21B WDR11 XKR4 XPO6 XYLT1
ZNF366 ZNF385D ZNF606 ZNF804A
